Trachea-macrophage
Homo sapiens, Harmonizome dataset Tabula Sapiens Gene-Cell Associations

macrophage from trachea associated with CL_0000235 (Tabula Sapiens)

Set type: cell type
Association: gene-cell type associations by differential expression of gene across cell types
Measurement: gene expression by RNA-seq

Genes (100):
CXCL9, HLA-DRB5, CXCL10, HLA-DRB1, TIMD4, HLA-DQA2, RUFY4, PLA2G2D, IFI30, INSIG1, HLA-DQA1, GPR35, CD101, ADAMDEC1, CD209, IL4I1, TIFAB, TFRC, TTYH3, SERPINB9, ADGRE2, PLEK, GZF1, LILRB1, EREG,
GPR183, PNPLA6, LITAF, ABI3, HLA-DPA1, TNFRSF1B, SLC43A2, SGK1, PTPRE, IGFLR1, CTSB, SIGLEC10, HLA-DRA, TTYH2, INHBA, NT5DC4, PFKFB3, CETP, MXD1, LAIR1, CLEC4G, FGL2, SH2B3, RAB20, NAGA,
CYBB, OTUD1, BCL2A1, NLRP3, VASH1, S100B, EFHD2, CXCL16, CD74, SRGN, LACC1, AMPD2, STAT1, NAMPT, C5AR1, PALD1, DENND3, PLAUR, CD68, ITGAX, SIRPA, RELT, SLC2A3, LPXN, ENPP2,
CLEC4A, ADAM8, CD300A, CD4, CLEC10A, CD86, GNA13, MYO9B, FAM110A, CSF1R, NR4A3, ITGB2, NR4A2, TNFSF13B, IGSF6, KIAA0930, GAL3ST4, P2RY6, FCER1G, DAGLB, TCIRG1, CD274, SECTM1, IFNAR2, ICOSLG
